Organism: Canis lupus familiaris
Source: Gene Ontology annotations
Aspect: biological process
Evidence codes: IBA biological aspect of ancestor; IEA electronic annotation; ISS sequence or structural similarity

Genes annotated directly (3):
- CCS (copper chaperone for superoxide dismutase): involved in, IBA
- MB (myoglobin): involved in, IBA; IEA; ISS
- SOD1 (superoxide dismutase 1): involved in, IBA; ISS

Genes annotated directly: involved in, IEA (7):
A0A8I3NP28, A0A8I3PR58, APOA4, CYGB, MT-III, NQO1, SOD2

Genes annotated directly: involved in, IBA; IEA (6):
A0A8I3S5X5 PRDX1 A0A8I3NHE7 A0A8I3NXE5 PRDX2 SOD3

GO term: removal of superoxide radicals
Any process, acting at the cellular level, involved in removing superoxide radicals (O2-) from a cell or organism, e.g. by conversion to dioxygen (O2) and hydrogen peroxide (H2O2).
Identifier: GO:0019430
Synonyms: cellular detoxification of superoxide radicals; removal of O2-; removal of oxygen free radicals
Parent terms: is a superoxide metabolic process; is a cellular oxidant detoxification; part of cellular response to superoxide
